Organism: Homo sapiens
Source: miEAA, NPInter mature

microRNAs (65):
hsa-miR-100-3p hsa-miR-106a-3p hsa-miR-106b-3p hsa-miR-10a-3p hsa-miR-1231 hsa-miR-127-3p hsa-miR-129-2-3p hsa-miR-130a-3p hsa-miR-130b-3p hsa-miR-138-2-3p hsa-miR-142-3p hsa-miR-148a-3p hsa-miR-148b-3p hsa-miR-152-3p hsa-miR-17-3p hsa-miR-19a-3p hsa-miR-19b-1-5p hsa-miR-19b-2-5p hsa-miR-20a-3p hsa-miR-20b-3p hsa-miR-302a-3p hsa-miR-302b-3p hsa-miR-302c-3p hsa-miR-302d-3p hsa-miR-302e
hsa-miR-3065-3p hsa-miR-3121-3p hsa-miR-3165 hsa-miR-33a-3p hsa-miR-33b-3p hsa-miR-363-3p hsa-miR-372-3p hsa-miR-373-3p hsa-miR-377-3p hsa-miR-4263 hsa-miR-4282 hsa-miR-4288 hsa-miR-429 hsa-miR-4295 hsa-miR-4307 hsa-miR-449b-3p hsa-miR-495-3p hsa-miR-517b-3p hsa-miR-519a-3p hsa-miR-519b-3p hsa-miR-519c-3p hsa-miR-519d-3p hsa-miR-520a-3p hsa-miR-520b-3p hsa-miR-520c-3p
hsa-miR-520d-3p hsa-miR-520e-3p hsa-miR-526b-3p hsa-miR-544a hsa-miR-5590-3p hsa-miR-570-3p hsa-miR-576-3p hsa-miR-586 hsa-miR-618 hsa-miR-632 hsa-miR-654-3p hsa-miR-7-1-3p hsa-miR-7-2-3p hsa-miR-9-3p hsa-miR-93-3p

microRNA set: RNF128
